# Fetal Development-L2-Intestine-Erythroblasts

Organism: Homo sapiens
Source: Enrichr library Azimuth 2023
Set type: marker genes of a cell type
Resource: https://azimuth.hubmapconsortium.org/

Genes (9):
- AHSP (alpha hemoglobin stabilizing protein)
- HBG1 (hemoglobin subunit gamma 1)
- SLC4A1 (solute carrier family 4 member 1 (Diego blood group))
- ALAS2 (5'-aminolevulinate synthase 2)
- HEMGN (hemogen)
- HBA1 (hemoglobin subunit alpha 1)
- SPTA1 (spectrin alpha, erythrocytic 1)
- HBA2 (hemoglobin subunit alpha 2)
- HBG2 (hemoglobin subunit gamma 2)
